Gene set: GTPase activator activity (GO:0005096)
Species: Caenorhabditis elegans
Database: WormEnrichr library GO Molecular Function AutoRIF Predicted zscore
Set type: genes predicted for the term from their co-expression with genes already linked to it

Genes (200):
abts-3, acy-1, aex-3, ajm-1, apa-2, apl-1, atgp-1, B0198.3, bam-2, bug-1, C02B10.3, C03H5.6, C11E4.6, C29H12.6, C35E7.4, cab-1, camt-1, ccb-1, cdh-9, cdka-1, cest-19, cfi-1, che-3, ckr-2, clip-1,
cmk-1, cpna-5, ctbp-1, cutl-26, daf-19, daf-3, daf-5, ddr-1, ddr-2, dep-1, dgk-1, dgk-3, dgk-5, DH11.5, dip-2, dop-5, dyc-1, dyn-1, egl-19, egl-2, egl-30, egl-44, ephx-1, exc-5, exc-7,
F07C6.4, F10E7.9, F25F8.1, F26F12.3, F28C1.3, F28E10.1, F32B5.7, F33G12.6, F42C5.9, F54C8.6, F54E4.3, F57A8.1, fln-2, fmil-1, frm-3, frm-7, frm-8, gar-2, gbb-1, gid-2, glb-25, gogo-1, gpa-7, gpb-1, gpcp-1,
H10E21.5, hda-4, hif-1, hlb-1, hlh-30, ida-1, ilcr-1, inx-1, jac-1, jip-1, jmjd-3.1, jnk-1, jph-1, K05F1.6, K09F5.6, kin-2, kin-29, klc-2, lad-2, ldb-1, let-526, lev-10, lgc-39, lin-14, lin-59,
lrch-1, M02E1.1, M03C11.1, madd-2, madd-4, mapk-15, marc-5, max-1, mfsd-6, mig-39, miz-1, mpz-1, nab-1, nep-21, nhr-1, nlr-1, nrsn-1, nrx-1, olrn-1, pac-1, pag-3, par-1, pitp-1, plc-1, plx-2,
prhg-1, ptl-1, ptp-1, ptp-3, ptr-5, qui-1, R04E5.8, rab-3, rbf-1, rgs-6, rhgf-1, rig-1, rig-3, rimb-1, rpm-1, sad-1, scd-1, seb-3, sem-4, shn-1, sipa-1, slo-1, sma-9, smp-1, spc-1,
spv-1, sup-37, syd-1, syg-1, syg-2, T13H5.1, T28D6.4, tax-6, tba-5, tpa-1, trk-1, trp-2, twk-2, unc-1, unc-10, unc-103, unc-104, unc-13, unc-14, unc-16, unc-18, unc-2, unc-33, unc-36, unc-41,
unc-43, unc-44, unc-51, unc-53, unc-7, unc-70, unc-73, unc-79, unc-80, unc-9, W03G11.4, W05H12.1, W06H8.6, Y43F8C.3, Y47A7.2, Y54G2A.26, Y64G10A.7, Y73F8A.5, Y97E10AR.1, zag-1, zfh-2, zfp-1, ZK265.7, ZK287.1, zoo-1
